microRNA set: positive regulation of striated muscle tissue development (GO:0045844)
Species: Mus musculus
Database: miEAA, GO Annotations indirect mature

microRNAs (22):
mmu-miR-339-5p, mmu-miR-709, mmu-miR-206-3p, mmu-miR-298-5p, mmu-miR-10b-5p, mmu-miR-3095-3p, mmu-miR-7b-5p, mmu-miR-10a-5p, mmu-miR-431-5p, mmu-miR-876-5p, mmu-miR-1199-5p, mmu-miR-181a-5p, mmu-miR-694, mmu-miR-19b-3p, mmu-miR-425-5p, mmu-miR-706, mmu-miR-222-3p, mmu-miR-3572-3p, mmu-miR-324-3p, mmu-miR-665-3p, mmu-miR-669e-5p, mmu-miR-1a-3p
